Organism: Rattus norvegicus
Source: Reactome, Enrichment Map gene sets
Note: members projected from human orthologs

Genes (12):
- Impa1 (inositol monophosphatase 1)
- Impa2 (inositol monophosphatase 2)
- Inpp1 (inositol polyphosphate-1-phosphatase)
- Inpp4a (inositol polyphosphate-4-phosphatase type I A)
- Inpp4b (inositol polyphosphate-4-phosphatase type II B)
- Inpp5a (inositol polyphosphate-5-phosphatase A)
- Inpp5b (inositol polyphosphate-5-phosphatase B)
- Inpp5j (inositol polyphosphate-5-phosphatase J)
- Isyna1 (inositol-3-phosphate synthase 1)
- Miox (myo-inositol oxygenase)
- Ocrl (OCRL, inositol polyphosphate-5-phosphatase)
- Synj1 (synaptojanin 1)

Pathway: Synthesis of IP2, IP, and Ins in the cytosol
Identifier: R-RNO-1855183.1
